KRT25 (Homo sapiens): relations recorded in curated interaction databases

KRT25 interacts with ADIPOQ (BIND) [PMID 15546612]; ARPC4 (BIND) [PMID 15546612]; CCDC14 (BIND) [PMID 15546612]; CLASP2 (BIND) [PMID 15546612]; CTDSPL (BIND) [PMID 15546612]; CYLD (BioGRID) [PMID 27591049]; EPHA3 (BIND) [PMID 15546612]; FHIT (BIND) [PMID 15546612]; GAP43 (BIND) [PMID 15546612]; HESX1 (BIND) [PMID 15546612]; HEXIM1 (BioGRID) [PMID 29845934]; HGS (IntAct/BioGRID) [PMID 32296183]; KCNAB1 (BIND) [PMID 15546612]; KRT1 (IntAct/BioGRID) [PMID 32296183]; KRT2 (IntAct/BioGRID) [PMID 32296183]; KRT3 (IntAct/BioGRID) [PMID 32296183]; KRT4 (IntAct/BioGRID) [PMID 32296183]; KRT5 (IntAct/BioGRID) [PMID 32296183]; KRT6A (IntAct/BioGRID) [PMID 32296183]; KRT6B (IntAct/BioGRID) [PMID 32296183]; KRT6C (IntAct/BioGRID) [PMID 32296183]; KRT71 (IntAct/BioGRID) [PMID 32296183]; KRT72 (IntAct/BioGRID) [PMID 32296183]; KRT74 (IntAct/BioGRID) [PMID 32296183]; KRT75 (IntAct/BioGRID) [PMID 32296183].
KRT25 interacts with KRT76 (IntAct/BioGRID) [PMID 32296183]; KRT78 (IntAct/BioGRID) [PMID 32296183]; KRT79 (IntAct/BioGRID) [PMID 32296183]; KRT8 (IntAct/BioGRID) [PMID 32296183]; KRT83 (IntAct/BioGRID) [PMID 32296183]; KRT85 (IntAct/BioGRID) [PMID 32296183]; KRT86 (IntAct/BioGRID) [PMID 32296183]; LARP7 (BioGRID) [PMID 29845934]; LTF (BIND) [PMID 15546612]; MANF (BIND) [PMID 15546612]; MAPKAPK3 (BIND) [PMID 15546612]; MEPCE (BioGRID) [PMID 29845934]; MKRN2 (BIND) [PMID 15546612]; MLH1 (BIND) [PMID 15546612]; MME (BIND) [PMID 15546612]; MORN4 (IntAct/BioGRID) [PMID 32296183]; POPDC2 (BIND) [PMID 15546612]; PPL (IntAct/BioGRID) [PMID 32296183]; PTPRG (BIND) [PMID 15546612]; PXK (BIND) [PMID 15546612]; RARB (BIND) [PMID 15546612]; RBMS3 (BIND) [PMID 15546612]; RBSN (BIND) [PMID 15546612]; RPL23A (BIND) [PMID 15546612]; SCHIP1 (BIND) [PMID 15546612].
KRT25 interacts with SHQ1 (BIND) [PMID 15546612]; SSR3 (BIND) [PMID 15546612]; TADA3 (BIND) [PMID 15546612]; TFCP2 (BioGRID) [PMID 31501420]; TGFBR2 (BIND) [PMID 15546612]; TM4SF4 (BIND) [PMID 15546612]; TOPBP1 (BIND) [PMID 15546612]; TREX1 (BIND) [PMID 15546612]; VHL (BIND) [PMID 15546612]; YAP1 (BioGRID) [PMID 31501420].
KRT25 is in a complex with KRT71 (IntAct) [PMID 14681455, 26181054, 32296183].